microRNA set: ZNF615
Species: Homo sapiens
Database: miEAA, NPInter precursor

microRNAs (2):
hsa-mir-320a, hsa-mir-1260a
